PD074996
Homo sapiens, Probes & Drugs

Targets (4):
- HTR2B (5-hydroxytryptamine receptor 2B): cellular pActivity 5.92
- CYP2C9 (cytochrome P450 family 2 subfamily C member 9): cellular pActivity 5.7
- MAPK14 (mitogen-activated protein kinase 14): biochemical pActivity 6.08
- CYP2C19 (cytochrome P450 family 2 subfamily C member 19): cellular pActivity 6.7
